Organism: Mus musculus
Source: miEAA, GO Annotations indirect mature

microRNAs (18):
mmu-miR-9-5p mmu-miR-541-5p mmu-miR-301b-3p mmu-miR-466f-3p mmu-miR-3103-3p mmu-miR-377-3p mmu-miR-362-5p mmu-miR-425-5p mmu-miR-340-5p mmu-miR-692 mmu-miR-26a-5p mmu-miR-19b-3p mmu-miR-706 mmu-miR-324-3p mmu-miR-760-3p mmu-miR-1927 mmu-miR-703 mmu-miR-342-3p

microRNA set: metalloaminopeptidase activity (GO:0070006)
